positive regulation of autophagy
Schizosaccharomyces pombe, Gene Ontology annotations

Any process that activates, maintains or increases the rate of autophagy. Autophagy is the process in which cells digest parts of their own cytoplasm.

Identifier: GO:0010508
Parent terms: is a positive regulation of catabolic process; is a regulation of autophagy
Regulates: positively regulates autophagy
Child terms with annotated genes: positive regulation of macroautophagy (6)
Aspect: biological process
Evidence codes: IBA biological aspect of ancestor; IMP mutant phenotype; ISO sequence orthology

Genes annotated directly (7):
- ppk31 (serine/threonine protein kinase Ppk31): involved in, ISO
- tsc2 (Rheb GAP, tuberin Tsc2): involved in, IMP (happens during cellular response to nitrogen starvation) PMID:33534698
- fil1 (zf-GATA type transcription factor): involved in, IMP (happens during cellular response to leucine starvation) PMID:33534698
- npr3 (Npr2/3 complex subunit Npr3): involved in, IBA
- gcn2 (eIF2 alpha kinase Gcn2): involved in, IMP (happens during cellular response to amino acid starvation) PMID:33534698
- iml1 (GATOR1-SEACIT GTPase activating complex subunit Iml1): involved in, IMP (happens during cellular response to nitrogen starvation) PMID:33534698; IBA
- cpc2 (40S ribosomal protein RACK1): involved in, IMP (happens during cellular response to leucine starvation) PMID:33534698

Shown not to apply (1):
- gcn1 (translation initiation regulator Gcn1): involved in, IMP PMID:33534698

Further genes annotated to more specific terms (5):
clg1, sea2, ptc4, SPOM_SPAC18B11.11, ire1
